Organism: Rattus norvegicus
Source: Rat Genome Database disease ontology annotations
Evidence codes: ISO sequence orthology

Genes annotated directly (1):
- Ext2 (exostosin glycosyltransferase 2): ISO from OMIM; ISO from ClinVar PMID:10679937

Disease: SEIZURES, SCOLIOSIS, AND MACROCEPHALY SYNDROME
Identifier: DOID:9009204
Synonyms: seizures, scoliosis, and macrocephaly/microcephaly syndrome; SEIZURES-SCOLIOSIS-MACROCEPHALY SYNDROME; SSMS
Parent terms: is a scoliosis; is a epilepsy; is a syndrome; is a congenital disorder of glycosylation; is a Macrocephaly
